Organism: Drosophila melanogaster
Source: Gene Ontology annotations
Aspect: molecular function
Evidence codes: ISM sequence model

Genes annotated directly (6):
- tRNA:Lys-TTT-1-1 (transfer RNA:Lysine-TTT 1-1): enables, ISM PMID:26673694
- tRNA:Lys-TTT-2-1 (transfer RNA:Lysine-TTT 2-1): enables, ISM PMID:26673694
- tRNA:Lys-TTT-2-2 (transfer RNA:Lysine-TTT 2-2): enables, ISM PMID:26673694
- tRNA:Lys-TTT-2-3 (transfer RNA:Lysine-TTT 2-3): enables, ISM PMID:26673694
- tRNA:Lys-TTT-2-4 (transfer RNA:Lysine-TTT 2-4): enables, ISM PMID:26673694
- tRNA:Lys-TTT-2-5 (transfer RNA:Lysine-TTT 2-5): enables, ISM PMID:26673694

GO term: AAA codon-amino acid adaptor activity
A triplet codon-amino acid adaptor activity that recognizes an AAA codon.
Identifier: GO:0033443
Parent terms: is a triplet codon-amino acid adaptor activity
